negative regulation of translation (GO:0017148)
Caenorhabditis elegans, WormEnrichr library GO Biological Process AutoRIF

Set type: genes linked to the term through PubMed papers that mention both

Genes (72):
- nipi-3 (Protein nipi-3)
- gld-1 (Female germline-specific tumor suppressor gld-1)
- ced-9 (Apoptosis regulator ced-9)
- egl-19 (Voltage-dependent L-type calcium channel subunit alpha)
- tbx-2 (T-box protein 2)
- puf-8 (PUM-HD domain-containing protein)
- srlf-30 (SXP/RAL-2 family protein Ani s 5-like cation-binding domain-containing protein)
- inx-19 (Innexin-19)
- mbk-2 (Dual specificity tyrosine-phosphorylation-regulated kinase mbk-2)
- rpm-1 (E3 ubiquitin-protein ligase rpm-1)
- glr-1 (Glutamate receptor 1)
- Y76B12C.3 (Selenoprotein F;Selenoprotein F/M domain-containing protein)
- lin-14 (Protein lin-14)
- let-363 (Target of rapamycin homolog)
- mrp-1 (ABC-type glutathione-S-conjugate transporter)
- mex-6 (Zinc finger protein mex-6)
- pie-1 (Pharynx and intestine in excess protein 1)
- xbp-1 (X-box-binding protein 1)
- nas-12 (Zinc metalloproteinase nas-12)
- daf-12 (Nuclear hormone receptor HR3;Nuclear hormone receptor family member daf-12)
- dop-3 (Dopamine receptor 3)
- wdr-23 (DDB1- and CUL4-associated factor 11 homolog)
- spn-4 (RRM domain-containing protein)
- cebp-1 (CCAAT/enhancer-binding protein homolog 1)
- puf-3 (PUM-HD domain-containing protein)
- lin-28 (Protein lin-28)
- bkip-1 (BK channel Interacting Protein)
- ced-3 (Cell death protein 3 subunit p17)
- ced-4 (Cell death protein 4)
- eat-4 (Major facilitator superfamily (MFS) profile domain-containing protein;putative vesicular glutamate transporter eat-4)
- lon-1 (Protein lon-1;SCP domain-containing protein)
- Y8A9A.2 (Flo11 domain-containing protein)
- scl-3 (SCP domain-containing protein)
- mex-5 (Zinc finger protein mex-5)
- C25G6.3 (AMP-dependent synthetase/ligase domain-containing protein)
- nlg-1 (Carboxylesterase type B domain-containing protein;Neuroligin-1)
- dot-1.1 (Histone-lysine N-methyltransferase, H3 lysine-79 specific)
- cmk-1 (Calcium/calmodulin-dependent protein kinase type 1)
- fbf-1 (Fem-3 mRNA-binding factor 1)
- zif-1 (Zinc finger-interacting factor 1)
- atf-6 (Transcription factor atf-6 homolog)
- skn-1 (BZIP domain-containing protein;Protein skinhead-1)
- cav-1 (Caveolin;Caveolin-1)
- pmk-1 (Mitogen-activated protein kinase pmk-1)
- slo-2 (RCK N-terminal domain-containing protein)
- daf-16 (Forkhead box protein O)
- hsf-1 (Heat shock transcription factor hsf-1)
- crh-1 (CREB homolog crh-1)
- unc-115 (Actin-binding lim zn-finger protein limatin involved in axon guidance)
- hlh-6 (Helix-loop-helix protein 6)
- lig-4 (DNA ligase IV)
- puf-9 (PUM-HD domain-containing protein)
- cul-4 (Cullin-4)
- fbf-2 (Fem-3 mRNA-binding factor 2)
- wrt-3 (Warthog protein 3)
- cav-2 (Caveolin-2)
- rab-3 (Ras-related protein Rab-3)
- B0280.11 (Putative tyrosine-protein phosphatase B0280.11)
- nfyb-1 (Nuclear transcription factor Y subunit nfyb-1)
- egl-1 (Programmed cell death activator egl-1)
- pek-1 (Eukaryotic translation initiation factor 2-alpha kinase pek-1)
- dbl-1 (Protein dbl-1)
- pos-1 (RNA-binding protein pos-1)
- daf-15 (Raptor N-terminal CASPase-like domain-containing protein)
- puf-5 (Pumilio domain-containing protein 5)
- unc-2 (Voltage-dependent calcium channel type A subunit alpha-1)
- ckk-1 (Calcium/calmodulin-dependent protein kinase kinase)
- phat-5 (ShKT domain-containing protein)
- mex-3 (Growth-regulating factor;K Homology domain-containing protein)
- nhr-48 (Nuclear hormone receptor family member nhr-48;Nuclear receptor domain-containing protein)
- rgs-3 (RGS domain-containing protein;Regulator of G-protein signaling rgs-3)
- zfp-1 (Zinc finger protein zfp-1)
